# epilepsy and ADHD

Organism: Homo sapiens
Source: Enrichr library Enrichr Users Contributed Lists 2020
Set type: gene lists contributed by users
Resource: https://maayanlab.cloud/Enrichr

Genes (57):
GNAQ, SLC19A3, ALG11, LMX1B, RYR1, MTHFR, WWOX, ARHGAP31, FCGR2B, GCSH, ARX, DNASE1, GLI3, NOTCH1, CHRNB2, PAH, CAMTA1, DHTKD1, GRM5, APP, CTLA4, NRAS, KIF11, PNPO, NEU1,
INS, CYB5R3, COMT, HRAS, CHRNA4, SETBP1, ARID1B, PEX7, IFNG, MTHFD1, VPS13B, KRAS, SGCE, ABCD1, TLR3, HFE, AKT1, GRM1, FCGR2C, TREX1, GLDC, KRIT1, NF1, AMT, PMP22,
AUTS2, CNR1, SCN8A, FCGR2A, NOTCH3, MEN1, PTPN22
